GO0071203 wash complex
Homo sapiens, miEAA, miRWalk GO mature

microRNAs (17):
- hsa-miR-130b-3p
- hsa-miR-140-3p
- hsa-miR-149-5p
- hsa-miR-1915-5p
- hsa-miR-26b-5p
- hsa-miR-27a-3p
- hsa-miR-30c-5p
- hsa-miR-324-3p
- hsa-miR-324-5p
- hsa-miR-335-5p
- hsa-miR-34a-5p
- hsa-miR-3934-5p
- hsa-miR-484
- hsa-miR-598-3p
- hsa-miR-7-5p
- hsa-miR-769-5p
- hsa-miR-9-5p
